microRNA set: lipid transfer activity (GO:0120013)
Species: Homo sapiens
Database: miEAA, GO Annotations indirect mature

microRNAs (126):
hsa-miR-106b-5p hsa-miR-10a-3p hsa-miR-1193 hsa-miR-1224-3p hsa-miR-1227-3p hsa-miR-1233-3p hsa-miR-1237-5p hsa-miR-125a-3p hsa-miR-1276 hsa-miR-129-5p hsa-miR-1297 hsa-miR-1303 hsa-miR-130a-3p hsa-miR-139-3p hsa-miR-146b-3p hsa-miR-154-5p hsa-miR-17-5p hsa-miR-181a-5p hsa-miR-181b-5p hsa-miR-181c-5p hsa-miR-181d-5p hsa-miR-1914-5p hsa-miR-192-5p hsa-miR-196a-5p hsa-miR-198
hsa-miR-19a-3p hsa-miR-19b-3p hsa-miR-20a-5p hsa-miR-20b-5p hsa-miR-2116-3p hsa-miR-215-5p hsa-miR-24-3p hsa-miR-26a-5p hsa-miR-26b-5p hsa-miR-3064-5p hsa-miR-30d-5p hsa-miR-3121-5p hsa-miR-3175 hsa-miR-3180 hsa-miR-3180-3p hsa-miR-3187-3p hsa-miR-3196 hsa-miR-3613-3p hsa-miR-3663-5p hsa-miR-3688-3p hsa-miR-3692-3p hsa-miR-370-5p hsa-miR-371a-5p hsa-miR-371b-5p hsa-miR-372-5p
hsa-miR-373-3p hsa-miR-373-5p hsa-miR-376a-3p hsa-miR-376b-3p hsa-miR-3934-5p hsa-miR-421 hsa-miR-4252 hsa-miR-4272 hsa-miR-4276 hsa-miR-4279 hsa-miR-4284 hsa-miR-4286 hsa-miR-4320 hsa-miR-4323 hsa-miR-433-5p hsa-miR-4435 hsa-miR-4465 hsa-miR-4488 hsa-miR-4504 hsa-miR-4653-3p hsa-miR-4668-5p hsa-miR-4687-3p hsa-miR-4697-5p hsa-miR-4701-5p hsa-miR-4709-5p
hsa-miR-4717-3p hsa-miR-4755-3p hsa-miR-4758-3p hsa-miR-4760-3p hsa-miR-4793-3p hsa-miR-4802-3p hsa-miR-484 hsa-miR-488-5p hsa-miR-5004-3p hsa-miR-505-3p hsa-miR-508-5p hsa-miR-514a-5p hsa-miR-5190 hsa-miR-519d-3p hsa-miR-548s hsa-miR-550b-2-5p hsa-miR-5697 hsa-miR-588 hsa-miR-6089 hsa-miR-6131 hsa-miR-616-5p hsa-miR-629-3p hsa-miR-640 hsa-miR-6501-3p hsa-miR-6504-5p
hsa-miR-6512-3p hsa-miR-6514-5p hsa-miR-6720-5p hsa-miR-6779-3p hsa-miR-6798-5p hsa-miR-6801-5p hsa-miR-6805-5p hsa-miR-6808-3p hsa-miR-6816-5p hsa-miR-6843-3p hsa-miR-6848-3p hsa-miR-6849-3p hsa-miR-6865-3p hsa-miR-6866-5p hsa-miR-7150 hsa-miR-7151-3p hsa-miR-7159-5p hsa-miR-764 hsa-miR-766-3p hsa-miR-7703 hsa-miR-7973 hsa-miR-7974 hsa-miR-7977 hsa-miR-885-3p hsa-miR-892b
hsa-miR-93-5p
